Organism: Aspergillus nidulans FGSC A4
Source: Gene Ontology annotations
Aspect: molecular function
Evidence codes: IBA biological aspect of ancestor; IEA electronic annotation; ISS sequence or structural similarity

Genes annotated directly (3):
- ANIA_02056 (CCDC47 family protein): contributes to, IBA
- ANIA_10178 (uncharacterized protein): enables, IBA; IEA
- cdc123 (cell proliferation protein CDC123): enables, IBA; IEA; ISS

Genes annotated directly: enables, IEA (5):
- ANIA_01209 (ankyrin repeat domain-containing protein)
- ANIA_02432 (GroES family chaperonin)
- get3
- hsp60
- nap1

Genes annotated directly: enables, IBA (13):
- AN6010
- ANIA_00892 (DnaJ domain protein)
- ANIA_01661 (protein ricA)
- ANIA_01662 (polysaccharide biosynthesis domain-containing protein)
- ANIA_03673 (putative prefoldin subunit 1)
- ANIA_04616 (protein ssz1)
- ANIA_05152
- ANIA_06593 (uncharacterized protein)
- ANIA_11227 (uncharacterized protein)
- bipA
- chs7
- hsp70
- MZM1

Further genes annotated to more specific terms (10):
- ANIA_02918 (chaperonin-containing T-complex subunit CCT4)
- ANIA_02149 (chaperonin-containing T-complex alpha subunit TCP1)
- AN10778
- ANIA_00381 (chaperonin-containing T-complex subunit CCT2)
- ANIA_03134 (chaperonin-containing T-complex subunit CCT3)
- ANIA_01904 (chaperonin-containing T-complex subunit CCT5)
- ANIA_03070 (chaperonin-containing T-complex subunit CCT6)
- ANIA_05713 (chaperonin-containing T-complex subunit CCT7)
- ANIA_01851 (chaperonin-containing T-complex subunit CCT8)
- hsp90

GO term: protein folding chaperone
Binding to a protein or a protein-containing complex to assist the protein folding process.
Identifier: GO:0044183
Synonyms: protein binding involved in protein folding
Parent terms: is a molecular_function
Child terms with annotated genes: ATP-dependent protein folding chaperone (11)
